# histamine transport

Organism: Bos taurus
Source: Gene Ontology annotations
Aspect: biological process
Evidence codes: IEA electronic annotation

The directed movement of histamine into, out of or within a cell, or between cells, by means of some agent such as a transporter or pore. Histamine is a physiologically active amine, found in plant and animal tissue and released from mast cells as part of an allergic reaction in humans.

Genes annotated directly (3):
- SLC22A3 (solute carrier family 22 member 3): involved in, IEA
- SLC22A2 (solute carrier family 22 member 2): involved in, IEA
- SLC29A4 (solute carrier family 29 member 4): involved in, IEA

Identifier: GO:0051608
Parent terms: is a nitrogen compound transport
Child terms with annotated genes: histamine uptake (3)
